Transcription factor: EMX2 (empty spiracles homeobox 2)
Species: Homo sapiens
Database: ChEA3 tissue library, endocrine glands
Content: genes co-expressed with the factor in samples of this tissue

Co-expressed genes (300):
CELF4, TRIM13, CPEB1, LMOD3, CELF5, C14orf39, CDKL1, DLX6, LRRC37A, ARID5B, RP11-324H7.1, C3orf70, HMGN1P14, SFT2D3, HTATSF1P1, GBP1P1, KLLN, GPR85, ADRB1, CHST5, MTHFD2P1, HEPACAM, GFOD1, RP11-111M22.2, H4C15,
BMPR1B, CICP27, BPNT1, PUS1, PLAG1, TNFSF13B, RHD, KAT7, MSX1, PPM1N, GTF2IP13, LYPD4, SLITRK2, ZNF665, NHSL1, YWHAQP5, SLC25A48, SINHCAFP3, EFNA5, LPAR4, PDGFA, AFMID, RP11-113I24.1, GPR35, GDPGP1,
GPM6B, CACNA1A, ZNF347, RPS6KA6, ZNF688, CDH15, ZNF578, NCALD, THRB, ESRRB, SCRG1, GMFB, ATP6V1B1, ATP5F1EP2, CYP2C19, ZNF345, TUBA5P, MARCHF6, ST8SIA1, RIN2, ZNF302, FGF23, RPSAP48, MITD1, CDH19,
HNF4A, EEF1A1P31, AC000367.1, ATAD3C, USF1, SANBR, APOOL, KCNJ2, BTN3A2, TFAP2C, VRK3, PRRG3, CFAP251, ABCB5, SLC2A4, PTGIR, AC006509.7, PHACTR1, KCNJ15, ALG14, ZNG1E, CNKSR2, CRX, DNAJB5P1, ITPRIPL1,
PLD5, DDX4, GPLD1, TRAV26-2, SPIB, CCNDBP1, DUSP28, TTC39C, ANKRD1, RP3-499B10.3, MLLT3, SLC3A1, MIXL1, RP11-624J6.2, SCYL3, ZNF26, MOGAT3, RP11-43P5.1, UBTFL11, AC004386.4, AL022578.1, STK31, TRAV4, AC104389.2, CD47,
CMB9-22P13.1, SLC36A2, RAB12, PTAFR, RAD52, SGCG, DIS3L, PXT1, PCDHGA10, RASGEF1B, SULT1C4, PABIR3, NOG, UBXN2A, PPM1K, HIF3A, AC003002.6, RP11-628J14.1, B3GAT2, CH17-270A2.2, KNL1, MYOG, SRGAP2B, HS3ST3B1, SALL4,
RP11-680E19.1, ZC2HC1C, RP13-93L13.2, ZIC1, USP8, DPPA4, RBM14-RBM4, ZNF732, DAW1, MYO15A, RP11-540D14.8, SP110, RBM8A, BUB1B, AC111200.2, OR2K2, PLEKHA3, TAT, SFI1, CYCSP26, SPATA4, HOMEZ, RFESD, OR10AE3P, RP11-554D15.2,
SNHG33, ARHGEF26, GTF2F2P2, SYCP3, TNMD, HNRNPCL4, LCMT2, CLDN11, GPM6A, GFAP, CRCT1, SCIN, AC067940.1, RNF122, RP1-34L19.1, ST6GALNAC1, FAM74A3, LRRC53, SUPT20HL1, HNRNPCL3, TIPE1, BCDIN3D, CTD-2006C1.13, TCL1B, AC026954.6,
ZNRF2P3, TLK1P1, AC003002.4, TPM4P1, SLC60A2P1, SETP3, RBFOX3, RP11-54F2.1, CH17-124M20.1, FBXO43, BCRP8, RP11-475E11.9, KCNJ3, LONRF2P2, BPIFA4P, KLRK1, NMD3, RP11-93O17.2, SOX21, NEURL1, MYADML, TGM7, ADRB2, DEFA4, RP11-720N19.1,
RP11-382B18.3, PRXL2C, U91328.2, GSTO2, GNAT2, RPS2P45, AC011295.1, MAST4, TRAV10, PMS2P7, HS3ST1, CTD-2224J9.8, DPP6, PITX2, PPDPFL, SMYD4, FGF8, RNF168, FCF1P1, MYADML2, ZNF324B, HDC, NMUR1, CLCA1, H2AC10P,
BTBD7P1, BCL11A, IL1RAPL1, MAFF, H3C6, PDCD4, APOA5, ASPN, RP11-462B18.1, NKX3-1, DIPK1C, WIPF3, FAM76A, SAXO1, CEP83, TREHP1, GRM1, GCM1, KLF1, FZD7, PLIN5, USP27X, AC005077.8, ZBTB8A, TMPRSS11E,
RRN3P3, RP11-290O12.1, ROPN1, NPM1P39, DDX25, C10orf67, RP11-38O23.4, STK33P1, VENTX, RP11-311D14.1, ANKRD34C, AL513523.1, AL513523.2, ACVR2B, SLC27A5, PAX5, BACH2, MAGED4, DPPA3, RBM20, LILRA5, RP11-259G18.1, ZNG1C, TMPRSS5, HAUS1
